Organism: Xenopus tropicalis
Source: Alliance of Genome Resources disease annotations
Evidence codes: IEA electronic annotation

Associated genes (37):
- ace2 (angiotensin converting enzyme 2): implicated via orthology, IEA based on ACE2 (Hsa)
- ccr2 (chemokine (C-C motif) receptor 2): marker via orthology, IEA based on CCR5 (Hsa)
- cxcl2 (C-X-C motif chemokine ligand 2): marker via orthology, IEA based on CXCL8 (Hsa)
- cxcl8a (C-X-C motif chemokine ligand 8a gene 1): marker via orthology, IEA based on CXCL8 (Hsa)
- cxcl8a.2 (C-X-C motif chemokine ligand 8a gene 2): marker via orthology, IEA based on CXCL8 (Hsa)
- cxcl8b.2 (C-X-C motif chemokine ligand 8b gene 2): marker via orthology, IEA based on CXCL8 (Hsa)
- gc (group-specific component (vitamin D binding protein)): implicated via orthology, IEA based on GC (Hsa)
- ifng (interferon gamma): marker via orthology, IEA based on IFNG (Hsa)
- il10 (interleukin 10): marker via orthology, IEA based on IL10 (Hsa)
- il18 (interleukin 18 gene 1): implicated via orthology, IEA based on IL18 (Hsa)
- il5ra (interleukin 5 receptor subunit alpha): marker via orthology, IEA based on IL5RA (Hsa)
- il6 (interleukin 6): marker via orthology, IEA based on IL6 (Hsa)
- il9 (interleukin 9): implicated via orthology, IEA based on IL9 (Hsa)
- irf1 (interferon regulatory factor 1): marker via orthology, IEA based on Irf1 (Rno)
- LOC100494743 (intercellular adhesion molecule 5): marker via orthology, IEA based on ICAM1 (Hsa)
- LOC100494903 (intercellular adhesion molecule 5): marker via orthology, IEA based on ICAM1 (Hsa)
- LOC100495962 (toll-like receptor 8): marker via orthology, IEA based on TLR8 (Hsa) | implicated via orthology, IEA based on TLR8 (Hsa)
- LOC100496055 (pulmonary surfactant-associated protein D): marker via orthology, IEA based on SFTPD (Hsa) | implicated via orthology, IEA based on SFTPD (Hsa)
- LOC100496716 (interleukin-18): implicated via orthology, IEA based on IL18 (Hsa)
- LOC116411693 (tachykinin-like peptide): marker via orthology, IEA based on Tac1 (Rno)
- marco (macrophage receptor with collagenous structure): implicated via orthology, IEA based on MARCO (Hsa)
- mhc1-uaa (major histocompatibility complex, class I, UA alpha chain): marker via orthology, IEA based on HLA-G (Hsa)
- mhc1-uca (major histocompatibility complex, class 1, UC alpha chain): marker via orthology, IEA based on HLA-G (Hsa)
- mx1 (MX dynamin-like GTPase 1): implicated via orthology, IEA based on MX1 (Hsa)
- ngf (nerve growth factor): marker via orthology, IEA based on Ngf (Rno)
- ngfr (nerve growth factor receptor): marker via orthology, IEA based on Ngfr (Rno)
- nos2 (nitric oxide synthase 2): marker via orthology, IEA based on Nos2 (Rno)
- pdcd1 (programmed cell death 1): marker via orthology, IEA based on PDCD1 (Hsa)
- rsad2 (radical S-adenosyl methionine domain containing 2): implicated via orthology, IEA based on RSAD2 (Hsa)
- sftpa (surfactant, pulmonary-associated protein A): marker via orthology, IEA based on SFTPA1 (Hsa) | implicated via orthology, IEA based on SFTPA1 (Hsa)
- sftpb (surfactant, pulmonary-associated protein B): marker via orthology, IEA based on SFTPB (Hsa) | implicated via orthology, IEA based on SFTPB (Hsa)
- sftpc (surfactant, pulmonary-associated protein C): implicated via orthology, IEA based on SFTPC (Hsa)
- tac1 (tachykinin precursor 1): marker via orthology, IEA based on Tac1 (Rno)
- tacr1 (tachykinin receptor 1): marker via orthology, IEA based on Tacr1 (Rno)
- tlr7 (toll like receptor 7): marker via orthology, IEA based on TLR7 (Hsa)
- tlr8 (toll like receptor 8): implicated via orthology, IEA based on TLR8 (Hsa) | marker via orthology, IEA based on TLR8 (Hsa)
- XB5952892 (uncharacterized XB5952892): implicated via orthology, IEA based on SFTPD (Hsa) | marker via orthology, IEA based on SFTPD (Hsa)

Disease: respiratory syncytial virus infectious disease
A viral infectious disease that results in infection located in upper respiratory tract or located in lower respiratory tract, has material basis in Human respiratory syncytial virus (Orthopneumovirus hominis), which is transmitted by droplet spread of nasal secretions from an infected person while coughing or sneezing, or transmitted by contaminated fomites. The infection has symptom runny nose, has symptom fever, has symptom cough, has symptom wheezing, and has symptom respiratory distress.
Identifier: DOID:1273
Synonyms: respiratory syncytial virus; respiratory syncytial virus infection; RSV; RSV infection; RSV infectious disease
Parent terms: is a Pneumovirus Infections; is a Respiratory Tract Infections; is a viral infectious disease
